microRNA set: GAACCCA
Species: Sus scrofa
Database: miEAA, miRBase Seed family mature

microRNAs (1):
ssc-miR-9845-5p
